# cardinal vein

Organism: Mus musculus
Source: Alliance of Genome Resources curated wild-type expression
Aspect: anatomical structure

Genes expressed here (55):
- Acta2 (actin alpha 2, smooth muscle, aorta): (TS17, immunohistochemistry) PMID:18570254; (TS19, immunohistochemistry) PMID:12629673; 2 more
- Adamts9 (ADAM metallopeptidase with thrombospondin type 1 motif 9): (TS19, RNA in situ) PMID:15939373
- Aldh1a2 (aldehyde dehydrogenase family 1, subfamily A2): (TS19, RNA in situ) PMID:24361262
- Anxa3 (annexin A3): (TS13, RNA in situ) PMID:26182056
- Aplnr (apelin receptor): (TS15, RNA in situ) PMID:10473142
- Bmpr1b (bone morphogenetic protein receptor, type 1B): (TS20, RNA in situ) PMID:7750489
- Ccm2 (cerebral cavernous malformation 2): (TS17, RNA in situ) PMID:16455310
- Ccm2l (cerebral cavernous malformation 2-like): (TS17, knock-in reporter) PMID:22898778
- Cd34 (CD34 antigen): (TS19, immunohistochemistry) PMID:26206421
- Crip2 (cysteine rich protein 2): (TS19, immunohistochemistry) PMID:21601656
- Cyp26b1 (cytochrome P450, family 26, subfamily b, polypeptide 1): (TS19, RNA in situ) PMID:24361262
- Edn1 (endothelin 1): (TS15, RNA in situ) PMID:8575440
- Emcn (endomucin): (TS16, immunohistochemistry) PMID:22230615; (TS17, immunohistochemistry) PMID:29877568; 4 more
- Epas1 (endothelial PAS domain protein 1): (TS19, RNA in situ) PMID:9178256
- Epha4 (Eph receptor A4): (TS15, RNA in situ) PMID:11403717
- Ephb1 (Eph receptor B1): (TS21, immunohistochemistry) PMID:23649798; (TS15, immunohistochemistry) PMID:23649798
- Ephb4 (Eph receptor B4): (TS21, knock-in reporter) PMID:23649798; (TS16, immunohistochemistry) PMID:23406903
- Erg (ETS transcription factor): (TS19, RNA in situ) PMID:21245161
- Flt4 (FMS-like tyrosine kinase 4): (TS19, immunohistochemistry) PMID:25274728; (TS19, immunohistochemistry) PMID:19233265; 2 more
- Foxc1 (forkhead box C1): (TS12, immunohistochemistry) PMID:16678147; (TS17, RNA in situ) PMID:16678147
- Foxc2 (forkhead box C2): (TS12, immunohistochemistry) PMID:16678147; (TS17, RNA in situ) PMID:16678147
- Fras1 (Fraser extracellular matrix complex subunit 1): (TS20, RNA in situ) PMID:12766769
- Hand2 (heart and neural crest derivatives expressed 2): (TS17, RNA in situ) PMID:8533092; (TS15, RNA in situ) PMID:8533092
- Hcn4 (hyperpolarization-activated, cyclic nucleotide-gated K+ 4): (TS20, immunohistochemistry) PMID:19097191
- Icam1 (intercellular adhesion molecule 1): (TS19, immunohistochemistry) PMID:22230615
- Il3 (interleukin 3): (TS19, RNA in situ) PMID:16890157
- Ippk (inositol 1,3,4,5,6-pentakisphosphate 2-kinase): (TS14, knock-in reporter) PMID:15939868
- Kdr (kinase insert domain protein receptor): (TS14, RNA in situ) PMID:16678147; (TS14, RNA in situ) PMID:11934854; 2 more
- Krit1 (KRIT1, ankyrin repeat containing): (TS17, RNA in situ) PMID:16455310
- Lyve1 (lymphatic vessel endothelial hyaluronan receptor 1): (TS15, immunohistochemistry) PMID:18570254; (TS17, immunohistochemistry) PMID:16502417; 9 more
- Mfge8 (milk fat globule EGF and factor V/VIII domain containing): (TS19, immunohistochemistry) PMID:26206421
- Myl1 (myosin, light polypeptide 1): (TS17, RNA in situ) PMID:9689582
- Myl7 (myosin, light polypeptide 7, regulatory): (TS21, immunohistochemistry) PMID:17441204; (TS20, immunohistochemistry) PMID:19097191
- Myocd (myocardin): (TS19, RNA in situ) PMID:12640126
- Nfatc1 (nuclear factor of activated T cells, cytoplasmic, calcineurin dependent 1): (TS19, immunohistochemistry) PMID:19233265; (TS17, immunohistochemistry) PMID:19233265; 1 more
- Nr2f2 (nuclear receptor subfamily 2, group F, member 2): (TS19, immunohistochemistry) PMID:29877568; (TS16, immunohistochemistry) PMID:23406903; 2 more
- Nrp2 (neuropilin 2): (TS16, immunohistochemistry) PMID:22230615; (TS17, immunohistochemistry) PMID:22230615
- Ntrk3 (neurotrophic tyrosine kinase, receptor, type 3): (TS17, RNA in situ) PMID:18848646
- Osr1 (odd-skipped related transcription factor 1): (TS17, RNA in situ) PMID:16223478
- Pald1 (phosphatase domain containing, paladin 1): (TS17, knock-in reporter) PMID:22354871
- Pdcd10 (programmed cell death 10): (TS17, RNA in situ) PMID:16455310
- Pdpn (podoplanin): (TS15, immunohistochemistry) PMID:17441204; (TS19, immunohistochemistry) PMID:22230615; 1 more
- Pecam1 (platelet/endothelial cell adhesion molecule 1): (TS20, immunohistochemistry) PMID:16502417; (TS19, immunohistochemistry) PMID:24361262; 23 more
- Prox1 (prospero homeobox 1): (TS19, immunohistochemistry) PMID:32182215; (TS19, immunohistochemistry) PMID:25274728; 14 more
- Prrx1 (paired related homeobox 1): (TS20, RNA in situ) PMID:7577675
- Ptprb (protein tyrosine phosphatase receptor type B): (TS17, knock-in reporter) PMID:17360632
- Ptprm (protein tyrosine phosphatase receptor type M): (TS20, knock-in reporter) PMID:12895029
- Rasip1 (Ras interacting protein 1): (TS13, RNA in situ) PMID:19272373
- Rdh5 (retinol dehydrogenase 5): (TS16, RNA in situ) PMID:9539749; (TS18, RNA in situ) PMID:9539749
- Skil (SKI-like proto-oncogene): (TS15, immunohistochemistry) PMID:24019535
- Smad1 (SMAD family member 1): (TS15, immunohistochemistry) PMID:22364862
- Smad5 (SMAD family member 5): (TS15, immunohistochemistry) PMID:22364862
- Smad9 (SMAD family member 9): (TS15, immunohistochemistry) PMID:22364862
- Srf (serum response factor): (TS19, RNA in situ) PMID:9218459
- Tll1 (tolloid-like): (TS17, RNA in situ) PMID:10331975; (TS20, RNA in situ) PMID:10331975; 1 more

Further genes annotated to more specific terms (24):
Angpt2 Ccbe1 Ccn2 Cd248 Cited4 Dll1 Ets1 Foxo1 Gata2 Igf2r Mycn Myh6 Myl4 Myzap Notch1 Notch4 Nrarp Ociad1 Pitx2 Ptprc Tagln2 Tbx18 Tgfb1 Vwf

Identifier: EMAPA:16354
Parent terms: is a vein
Child terms with annotated genes: anterior cardinal vein (25); common cardinal vein (15); posterior cardinal vein (9)
